# Tumor necrosis factor receptors (TNFR)

Organism: Drosophila melanogaster
Source: FlyBase gene groups

Members (2):
- grnd (grindelwald)
- wgn (wengen)

Identifier: FBgg0001564
Parent terms: subgroup of Transmembrane receptors (TM-R)
